Gene set: Arthrogryposis multiplex congenita distal
Species: Homo sapiens
Database: Enrichr library Rare Diseases GeneRIF ARCHS4 Predictions
Set type: genes associated with a disease
Resource: https://www.ncbi.nlm.nih.gov/gene/about-generif

Genes (200):
PGAM2, ADSS1, RP11-451G4.2, PHKA1, HHATL, CSRP3, TRDN, PEBP4, XIRP2, ASB2, MUSTN1, PPP1R3C, TNNC2, MYOM2, TXLNB, SGCA, SLC25A4, LMCD1, KLHL31, PYGM, JPH1, SYNM, DUSP29, TNNT1, CAVIN4,
CAV3, ALPK3, CASQ2, KLHL41, MYOM1, AC013461.1, PRKAA2, ACTN2, FITM1, USP13, AGL, LRRC2, MAMSTR, CASQ1, KLHL40, LRRC20, JPH2, SMYD1, SRL, ANKRD23, DES, WI2-1896O14.1, CLIC5, MYLK2, YBX3,
STYXL2, TCEA3, HSPB2-C11orf52, FXYD1, CMYA5, MYH2, COX6A2, KBTBD12, FBXO40, SNTA1, ANKRD2, MYO18B, ATP1B4, ABRA, CAND2, UCP3, TRIM54, MB, MYBPC1, PGM1, TNNI1, MYF6, STAC3, MYO18A, NT5C1A,
TNNC1, DHRS7C, CKMT2, CORO6, STBD1, NEB, PLPP7, ASB11, HRC, KLHL38, CALML6, LRRC39, APOBEC2, ENO3, GAMT, PPP2R3A, HJV, MYL3, RPL7P3, MYPN, DCAF6, SYNPO2L, CA3, PTP4A3, DUSP13B,
CKM, C10orf71, ATP2A1, SMCO1, RTN2, PPP1R3A, SH3BGR, MYADML2, SLN, FHL3, MYL1, TRIM63, AMPD1, CLCN1, HSPB2, PRKAG3, TNNI2, ABLIM2, MYOZ3, GYS1, RP11-766F14.2, SMTNL2, SMTNL1, SCN4A, CHRNG,
UNC45B, CHRND, MYH7, FHL1, TNNT3, MYOM3, ADPRHL1, SRPK3, RPL3L, PERM1, CACNB1, RBM24, SHISA4, KCNJ12, OBSCN, RYR1, MYOZ1, PFKM, TTN, YIPF7, MYOT, MYH1, FYCO1, TMOD4, HSPB8,
TPM2, ASB5, CACNG1, KIF1C, MYOZ2, XIRP1, LMOD2, MYL11, SVIL, TBX15, ACTA1, TMEM38A, SEMA6C, SYPL2, ZBTB47, NRAP, VGLL2, ACTN3, ASB15, HSPB6, SGCG, ASB10, PFKFB1, PROB1, CFL2,
BIN1, PPDPFL, SMPX, COQ8A, CH17-472G23.4, TACC2, MSS51, PDE4DIP, ART3, LRRC14B, GPD1L, PDLIM3, ART1, TCAP, SYNPO, LDB3, CACNA1S, TMEM52, CAP2, PACSIN3, SPEG, MYBPC2, FBP2, OPTN, ATP2A2
